Organism: Homo sapiens
Source: Enrichr library PhenGenI Association 2021
Set type: genes mapped to variants associated with a trait
Resource: https://www.ncbi.nlm.nih.gov/gap/phegeni

Genes (9):
SGCA, ANKRD26P4, ASS1P11, RXFP2, DMD, PPP1R9B, RNU1-15P, TSPAN9, BAHCC1

Gene list: Temporomandibular Joint Disorders
